microRNA set: Ether lipid metabolism
Species: Mus musculus
Database: miEAA, KEGG mature

microRNAs (65):
- mmu-miR-1907
- mmu-miR-3110-5p
- mmu-miR-3082-5p
- mmu-miR-15a-5p
- mmu-miR-9-5p
- mmu-miR-697
- mmu-miR-466a-3p
- mmu-miR-1971
- mmu-miR-10a-5p
- mmu-miR-339-5p
- mmu-miR-7b-5p
- mmu-miR-741-3p
- mmu-miR-497a-5p
- mmu-miR-32-5p
- mmu-miR-200a-3p
- mmu-miR-758-3p
- mmu-miR-19b-3p
- mmu-miR-15b-5p
- mmu-miR-425-5p
- mmu-miR-16-5p
- mmu-miR-330-5p
- mmu-miR-694
- mmu-miR-1981-5p
- mmu-miR-3093-5p
- mmu-miR-1960
- mmu-miR-326-3p
- mmu-miR-301b-3p
- mmu-miR-340-5p
- mmu-miR-5127
- mmu-miR-195a-5p
- mmu-miR-3470b
- mmu-miR-3473d
- mmu-miR-1933-3p
- mmu-miR-3081-3p
- mmu-miR-466d-3p
- mmu-miR-1930-5p
- mmu-miR-297a-5p
- mmu-miR-324-3p
- mmu-miR-322-5p
- mmu-miR-706
- mmu-miR-669e-5p
- mmu-miR-200b-3p
- mmu-miR-541-5p
- mmu-miR-30e-5p
- mmu-miR-181a-5p
- mmu-let-7b-5p
- mmu-miR-3102-3p
- mmu-miR-10b-5p
- mmu-miR-431-5p
- mmu-miR-665-3p
- mmu-miR-674-5p
- mmu-miR-136-5p
- mmu-miR-150-5p
- mmu-miR-3473c
- mmu-miR-24-3p
- mmu-miR-3087-3p
- mmu-miR-144-3p
- mmu-miR-5125
- mmu-miR-3105-5p
- mmu-miR-709
- mmu-miR-17-5p
- mmu-miR-582-3p
- mmu-miR-149-5p
- mmu-miR-219a-5p
- mmu-miR-668-3p
